Organism: Homo sapiens
Source: Harmonizome dataset TargetScan Predicted Nonconserved microRNA Targets
Set type: microRNA
Association: target gene-microRNA associations predicted using nonconserved miRNA seed sequences
Measurement: association by computational motif search

Genes (302):
SEC24A, RHD, STEAP1B, CD177, ZNF506, GRIA4, PRKX, ETV6, NR2F2, HSDL2, ID4, GABRE, NAV3, DAB2, PLA2R1, TRNP1, TDRD6, UCMA, PTBP1, ISY1, OPRK1, AAK1, ZCCHC17, CYP27C1, CATSPER3,
HSF5, ESR2, CNOT6, CD47, EXOC6, CD5L, SHISA4, CXCL12, RPA1, GTF3A, SIX1, SIX4, PLP2, COXFA4, METTL23, SIGLEC6, CDV3, LTBP1, SLC2A10, GJB4, USB1, JAGN1, ZNF549, FAM163B, TWF1,
EBF4, STMN1, CEP44, ACLY, BMP7, CEMIP, RASD2, HSF2BP, MAP2K3, FAM181A, ABRAXAS2, TMEM132C, CDR2L, TMEM26, GUSB, TBC1D26, LINC02908, ARL10, PXDN, PDCD2, GALNT16, HSD17B3, KRTAP10-9, ATP8A2, KRTAP10-2,
FKBP5, RBM39, ATP2A3, LCNL1, CIMIP5, HOXB9, R3HCC1L, KLRC3, SGO1, C1orf122, GBGT1, MLC1, DAG1, ARHGEF9, SLITRK3, CSRNP1, CLDN9, ATRNL1, VMA21, SNAPC1, HOXD1, FOXP1, ARC, MAN2B1, IGHMBP2,
GOLPH3L, RIMS4, SIRT7, PPCDC, APH1B, MTG2, TMEM237, MYCBP, EMID1, KMT5B, TRUB2, ZCCHC4, AADACL2, DDX60L, IP6K1, TMEM185A, CCDC191, LRRCC1, SLC34A2, BRAP, SHB, LHFPL6, RALB, SENP1, DGLUCY,
MAP7, C1orf216, HEG1, POMT1, CCDC25, ABHD8, PKIB, AK4, MOB3B, MRPL49, TOM1L2, KIF16B, LRFN1, IMMP2L, SNED1, ZSCAN29, FAM168B, DGKB, ZFP90, GUCY1A1, LINC02906, GNPDA2, RPL7L1, ENAM, IPO9,
NIN, FAM53A, NT5DC3, FAXDC2, XPO6, DNAJB1, LILRB4, OXER1, VMA12, SMURF1, PLPP3, WNT4, ARHGAP17, VAT1L, GLUD2, FAM135B, INF2, FN1, LENEP, SENP5, MYORG, FBXL19, CLCN4, HLCS, PRND,
EOLA1, CRTC3, STK32B, KRTAP4-6, LDOC1, CCN4, CHSY1, SLC25A10, MIDEAS, PTTG1IP, SUPT7L, PCDHA2, PCDHA3, PCDHA9, PCDHA8, ACER3, EOLA2, PCDHA6, PCDHA5, PCDHA4, PCDHA7, PCDHA1, PCDHAC2, MAMLD1, PCDHA12,
SETD3, ATL3, KIAA1210, PCDHA13, PCDHA11, PCDHA10, DHPS, NAA25, LPO, PLGLB2, PLGLB1, FGF1, PCDHAC1, TRAM1, NLGN4Y, MED12L, PRDM4, FRG2, CCDC13, TRMT2B, ZBTB1, FSTL4, NEGR1, STT3A, TMEM107,
C22orf46P, TUBB4A, TSFM, PLEKHF2, VCF2, ALOX12, TLN1, COG5, SETD4, FRG2C, SLAMF1, HIP1R, ZNF28, CCDC134, TSR2, TRAK2, WASL, HNF4A, ZIC5, TGOLN2, WNT5A, CEP170, POFUT1, MRGPRX2, LAX1,
MOSMO, AMN1, GHR, FBXL2, FBLN5, CHD7, TEAD3, OSBPL3, ZNF497, PVR, CCPG1, ACACB, FOXL2NB, TCF21, CAMKK2, OPALIN, ANKRD54, TMEM167B, SULF2, ZBTB47, ITPK1, ATAT1, ZNF468, NLGN4X, BET1L,
TRNAU1AP, SYNDIG1L, INSYN2B, S1PR3, DDI1, HPGDS, LPCAT2, PELI1, CCDC9B, SMYD4, NDUFA13, PPDPF, ZNF211, ASAP2, IRF8, SPTLC3, C3orf18, BORCS5, SLFN13, SPATA31D4, CERK, ZNF594, ASF1B, ARHGEF26, PSMF1,
RAB38, TMEM53

Gene set: hsa-miR-4527
Link: http://www.targetscan.org/cgi-bin/targetscan/vert_70/targetscan.cgi?mirg=hsa-miR-4527
